Non-Hodgkin lymphoma childhood
Homo sapiens, Enrichr library Rare Diseases AutoRIF Gene Lists

Set type: genes associated with a disease
Resource: https://amp.pharm.mssm.edu/geneshot/

Genes (118):
CD24, GLA, ICAM1, APC, IRF4, CASP3, ERAS, CDK4, FBXW7, CCND3, FGF2, NODAL, TNF, MDM2, CARS1, PTEN, HPRT1, CD40, PTER, ALK, LMO2, FLT3, TIA1, BCL6, HLA-A,
CSF3R, XRCC1, IKZF1, CD28, MTHFR, RAN, INA, AGL, C5, PAX5, MTOR, BCL2, GSTP1, CD5, GSTM1, IGF1R, CDKN2A, CD79A, CD44, HLA-DQB1, CD22, TCF3, CD7, MKI67, DHFR,
RUNX1, PRF1, CD4, CCND1, PMS2, PTS, MTX1, PCNA, BTK, EFS, CD9, CDKN2B, AMH, OSCAR, ABCB1, MLH1, MYC, BAD, AGA, ITCH, TAL1, NOTCH1, FPGS, FAS, NBN,
ID3, BCR, NUCLEOLIN, TP53, GAN, MTX3, CD38, CD33, CD34, MAG, TPM3, CD58, MSH2, CD19, ATM, PLAT, IL10, SCT, ACVRL1, HLA-DRB1, CHIA, CPM, IL6, PBX1, NF1,
ETV6, CD68, HLA-B, KIT, UCHL1, MSC, HDC, CPO, GSTT1, TG, CD2, STS, MSH6, CD14, PREB, VEGFA, IL4R, HP
